aminomethyltransferase activity
Mus musculus, Gene Ontology annotations

Catalysis of the reaction: N(6)-[(R)-S(8)-aminomethyldihydrolipoyl]-L-lysyl-[protein] + (6S)-5,6,7,8-tetrahydrofolate = N(6)-[(R)-dihydrolipoyl]-L-lysyl-[protein] + (6R)-5,10-methylene-5,6,7,8-tetrahydrofolate + NH4+.

Identifier: GO:0004047
Parent terms: is a hydroxymethyl-, formyl- and related transferase activity
Aspect: molecular function
Evidence codes: IBA biological aspect of ancestor; IEA electronic annotation; ISO sequence orthology; ISS sequence or structural similarity

Genes annotated directly (2):
- Amt (aminomethyltransferase): enables, IEA; ISS; IBA; ISO
- Gcsh (glycine cleavage system protein H (aminomethyl carrier)): enables, ISO
